# Small Basioccipital Bone MP:0004447

Organism: Mus musculus
Source: Enrichr library MGI Mammalian Phenotype Level 4 2024
Set type: genes associated with a phenotype
Resource: http://www.informatics.jax.org/

Genes (9):
Fgfrl1, Foxc2, Hhat, Ltbp1, Nedd4, Nkx3-2, Ski, Tbx15, Wnt9a
